decreased skin tensile strength
Mus musculus (genes given as human orthologs), Harmonizome dataset MPO Gene-Phenotype Associations

reduction in the normal maximum tension the skin can withstand without tearing (Mammalian Phenotype Ontology, MP_0003089)

Link: http://www.informatics.jax.org/searches/Phat.cgi?id=MP:0003089
Set type: phenotype
Association: gene-phenotype associations from phenotyping studies of knockout mice
Measurement: association by various assays depending on phenotype

Genes (19):
ATP7A, CHST14, COL14A1, COL5A1, COL5A2, DCN, DSE, DSG4, JUP, KRT10, LAMC2, LORICRIN, LOX, LUM, MIA3, OED, SCD, SPINK5, THBS2
